congenital disorder of glycosylation type IIn
Mus musculus, Alliance of Genome Resources disease annotations

A congenital disorder of glycosylation type II that has material basis in an autosomal recessive mutation of the SLC39A8 gene on chromosome 4q24.

Identifier: DOID:0070266
Synonyms: carbohydrate deficient glycoprotein syndrome type IIn; CDG2N; CDG IIn; CDGIIn; CDG syndrome type IIn; congenital disorder of glycosylation type 2N
Parent terms: is a congenital disorder of glycosylation type II; is a autosomal recessive disease
Evidence codes: IEA electronic annotation

Associated genes (1):
- Slc39a8 (solute carrier family 39 (metal ion transporter), member 8): implicated via orthology, IEA based on SLC39A8 (Hsa)
